# oxidoreductase activity, acting on the CH-OH group of donors, NAD or NADP as acceptor (GO:0016616)

Organism: Caenorhabditis elegans
Source: WormEnrichr library Coexpression Predicted GO Molecular Function 2018
Set type: genes predicted for the term from their co-expression with genes already linked to it

Genes (189):
abhd-3.1, abhd-3.2, AC3.5, acaa-2, acl-7, aco-2, acox-1.1, acox-1.4, acox-1.5, acox-1.6, acox-3, adk-1, ads-1, alh-1, alh-12, alh-3, alh-4, alh-5, alh-6, alh-9, amt-4, anmt-2, anmt-3, apy-1, aqp-7,
aqp-8, asb-2, asg-2, asp-2, asp-3, asp-5, B0303.11, B0395.3, bca-1, bca-2, bcat-1, best-14, bre-1, C14H10.3, C17C3.1, C18B2.5, C26B9.5, C31H5.6, C45E5.1, cah-4, cat-4, cdf-2, ceeh-1, ceeh-2, cept-1,
cest-2.2, cpr-4, cpr-5, cpt-2, cpt-5, cpz-2, csq-1, ctl-1, ctl-2, ctsa-1.1, ctsa-2, ctsa-3.1, daf-22, dhcr-24, dhrs-4, dhs-3, dpyd-1, ech-5, ech-7, eelo-2, eif-3.H, elo-1, elo-2, elo-5, elo-6,
eppl-1, etfa-1, exc-15, F09E5.3, F25E2.3, F32H5.1, F35C8.5, F35F10.1, F56F10.1, fard-1, fat-4, fat-6, fce-1, fshr-1, ftn-2, gba-1, gcp-2.1, gcst-1, ges-1, gldc-1, glt-1, gly-8, gob-1, got-1.2, gpdh-2,
gsnl-1, gst-10, gst-36, gst-42, gsy-1, gta-1, haao-1, haf-4, haf-9, hgo-1, hmit-1.3, hpd-1, hprt-1, inx-15, inx-16, ipgm-1, K02F3.2, K07E3.4, K12H4.7, kat-1, klo-1, kmo-1, lev-11, maoc-1, mct-3,
mdh-1, mecr-2, mpc-1, mxl-3, nas-37, natc-2, nduf-9, ndus-8, nhr-8, nhx-2, nstp-2, nuo-5, oatr-1, pbo-4, pck-2, pcp-1, pcp-2, pcp-3, pcp-4, pgk-1, pgp-3, pmt-1, pmt-2, pnp-1, prx-5,
pyk-2, qdpr-1, R07E3.1, R09F10.1, rhr-1, sdha-1, sgk-1, slc-36.2, smd-1, spl-1, T02G5.7, T20B3.1, tba-4, tdo-2, tnt-2, tpi-1, tps-2, ugt-12, ugt-16, ugt-17, ugt-21, ugt-48, ugt-5, ugt-58, ugt-7,
vha-1, vha-11, vha-16, vha-4, vha-5, vha-6, Y32F6A.4, Y32F6B.1, Y7A5A.1, Y87G2A.2, zipt-13, zipt-2.1, ZK550.6, zmp-3
